# sexes

Organism: Homo sapiens
Source: Harmonizome dataset GeneRIF Biological Term Annotations
Set type: biological term
Association: gene-biological term associations from literature-supported statements describing functions of genes
Measurement: association by literature curation

Genes (31):
CYP11B2, APOA1, GSTO2, COL18A1, STAT5B, RBP4, MTHFR, ADIPOR2, MSH2, IGFBP2, IL1B, LIPE, LEP, PRNP, MLH1, SRD5A1, CRP, AMH, ALPL, ESR1, RETN, IL1A, ADIPOQ, CCR5, MAOA,
SHBG, HTR1A, PON1, ADIPOR1, GSTO1, TAS2R38
